CEACAM21 (Homo sapiens): relations recorded in curated interaction databases

CEACAM21 interacts with ABCB10 (IntAct/BioGRID) [PMID 26186194, 28514442, 33961781]; ABCB6 (BioGRID) [PMID 26186194, 33961781]; ABHD14A (IntAct/BioGRID) [PMID 26186194, 28514442, 33961781]; ATP6V0A1 (BioGRID) [PMID 26186194]; ATR (IntAct/BioGRID) [PMID 26186194, 28514442, 33961781]; BMP4 (BioGRID) [PMID 33961781]; CADM4 (BioGRID) [PMID 33961781]; CCDC51 (IntAct/BioGRID) [PMID 26186194, 28514442, 33961781]; CD276 (IntAct/BioGRID) [PMID 28514442, 33961781]; CDON (IntAct/BioGRID) [PMID 26186194, 28514442, 33961781]; CELSR2 (BioGRID) [PMID 33961781]; CIP2A (IntAct/BioGRID) [PMID 26186194, 28514442, 33961781]; CNTN1 (IntAct/BioGRID) [PMID 26186194, 28514442, 33961781]; DAG1 (IntAct/BioGRID) [PMID 26186194, 28514442, 33961781]; DDR1 (BioGRID) [PMID 33961781]; DPPA4 (BioGRID) [PMID 33961781]; DSC2 (BioGRID) [PMID 33961781]; EFNB1 (IntAct/BioGRID) [PMID 26186194, 28514442, 33961781]; EPHA1 (BioGRID) [PMID 33961781]; EPHA3 (IntAct/BioGRID) [PMID 26186194, 28514442]; EPHA4 (IntAct/BioGRID) [PMID 26186194, 28514442, 33961781]; EXOC8 (BioGRID) [PMID 26186194]; FAT4 (IntAct/BioGRID) [PMID 26186194, 28514442, 33961781]; FGFR1 (BioGRID) [PMID 26186194]; FUT8 (IntAct/BioGRID) [PMID 26186194, 28514442, 33961781].
CEACAM21 interacts with GAL (IntAct/BioGRID) [PMID 26186194, 28514442]; GAPDHS (BioGRID) [PMID 33961781]; GLT8D1 (BioGRID) [PMID 33961781]; GOLGA5 (IntAct/BioGRID) [PMID 26186194, 28514442, 33961781]; HBD (BioGRID) [PMID 33961781]; HLA-C (BioGRID) [PMID 33961781]; HLA-DPB1 (BioGRID) [PMID 26186194]; HLA-F (BioGRID) [PMID 26186194, 33961781]; HS3ST1 (BioGRID) [PMID 33961781]; HSPA13 (BioGRID) [PMID 26186194, 33961781]; INTS2 (BioGRID) [PMID 33961781]; ITFG1 (IntAct/BioGRID) [PMID 26186194, 28514442, 33961781]; ITGA6 (BioGRID) [PMID 33961781]; ITIH2 (IntAct/BioGRID) [PMID 26186194, 28514442, 33961781]; ITM2B (BioGRID) [PMID 33961781]; KIAA0319L (BioGRID) [PMID 26186194]; KIAA2013 (BioGRID) [PMID 33961781]; KIDINS220 (IntAct/BioGRID) [PMID 26186194, 28514442, 33961781]; LIPH (BioGRID) [PMID 33961781]; LRFN1 (BioGRID) [PMID 33961781]; LRRC24 (BioGRID) [PMID 33961781]; MET (IntAct/BioGRID) [PMID 26186194, 28514442, 33961781]; MOXD1 (BioGRID) [PMID 26186194]; MR1 (BioGRID) [PMID 33961781]; NCR3LG1 (BioGRID) [PMID 26186194, 33961781].
CEACAM21 interacts with NECTIN2 (BioGRID) [PMID 26186194]; OAF (IntAct/BioGRID) [PMID 26186194, 28514442, 33961781]; ODR4 (BioGRID) [PMID 33961781]; PCDH1 (BioGRID) [PMID 33961781]; PCDH20 (IntAct/BioGRID) [PMID 26186194, 28514442, 33961781]; PCDH9 (BioGRID) [PMID 26186194]; PCDHGA11 (IntAct/BioGRID) [PMID 26186194, 28514442, 33961781]; PCDHGC3 (IntAct/BioGRID) [PMID 26186194, 28514442, 33961781]; PODXL2 (IntAct/BioGRID) [PMID 26186194, 28514442, 33961781]; PTK7 (BioGRID) [PMID 26186194]; PTPRF (IntAct/BioGRID) [PMID 26186194, 28514442, 33961781]; PTPRS (IntAct/BioGRID) [PMID 26186194, 28514442, 33961781]; PVR (BioGRID) [PMID 33961781]; RABIF (BioGRID) [PMID 33961781]; RIGI (BioGRID) [PMID 32513696]; RYK (IntAct/BioGRID) [PMID 26186194, 28514442, 33961781]; SCARB1 (BioGRID) [PMID 33961781]; SDK2 (IntAct/BioGRID) [PMID 26186194, 28514442, 33961781]; SRC (IntAct/BioGRID) [PMID 26186194, 28514442, 33961781]; TMEM30A (BioGRID) [PMID 33961781]; TMEM59 (BioGRID) [PMID 33961781]; TNFSF9 (IntAct/BioGRID) [PMID 26186194, 28514442, 33961781]; TOR3A (BioGRID) [PMID 33961781]; UFSP2 (BioGRID) [PMID 33961781]; ULBP1 (BioGRID) [PMID 33961781].
CEACAM21 interacts with ULBP3 (IntAct/BioGRID) [PMID 26186194, 28514442, 33961781]; XPR1 (IntAct/BioGRID) [PMID 26186194, 28514442, 33961781].